hydroxylation
Homo sapiens, Harmonizome dataset GeneRIF Biological Term Annotations

Set type: biological term
Association: gene-biological term associations from literature-supported statements describing functions of genes
Measurement: association by literature curation

Genes (52):
ADIPOQ ADRB2 AGO2 ALKBH8 CHUK COL1A1 COL1A2 CRTAP CYP11A1 CYP24A1 CYP26A1 CYP2B6 CYP2C19 CYP2C9 CYP2D6 CYP2E1 CYP2U1 CYP3A4 CYP4Z1 EGLN1 EGLN2 EGLN3 EP300 EPAS1 ETF1
FDX1 FDXR FKBP10 FOXO3 HEXIM1 HIF1A HIF1AN IKBKB KDM4C NFKB1 NFKBIA NOS3 NR1I2 OGFOD1 P3H2 PLOD2 PLOD3 POLR2A PTGES3 RPS23 RUNX3 TET2 TH TLR4 TLR7
TLR8 VHL
